dysostosis
Mus musculus, Alliance of Genome Resources disease annotations

A bone development disease that results in defective ossification of bone.

Identifier: DOID:1934
Synonyms: dysostoses
Parent terms: is a bone development disease
Child terms with annotated genes: spondylocostal dysostosis (7); brachydactyly (14); acrofrontofacionasal dysostosis (2); acrofacial dysostosis (4); contractures, pterygia, and spondylocarpotarsal fusion syndrome (3); frontonasal dysplasia 1 (1); Cenani-Lenz syndactyly syndrome (1); Laurin-Sandrow syndrome (1); Klippel-Feil syndrome (4); synostosis (124); acrodysostosis (2); Rubinstein-Taybi syndrome (4); focal dermal hypoplasia (1); orofaciodigital syndrome (16)
Evidence codes: IEA electronic annotation; TAS traceable author statement

Associated genes (6):
- Tbx15 (T-box 15): implicated via orthology, IEA based on TBX15 (Hsa)
- Dll3 (delta like canonical Notch ligand 3): implicated via orthology, IEA based on DLL3 (Hsa)
- Efnb1 (ephrin B1): implicated via orthology, IEA based on EFNB1 (Hsa)
- Rspo2 (R-spondin 2): implicated via orthology, IEA based on RSPO2 (Hsa)
- Kif3a (kinesin family member 3A): implicated, TAS (Kif3a<tm2Gsn>) PMID:20106874
- Bmper (BMP-binding endothelial regulator): implicated via orthology, IEA based on BMPER (Hsa)

Further genes annotated to more specific terms (173):
4933427D14Rik, Adamtsl4, Alx3, Alx4, Axin2, b2b1594Clo, Bbs9, Bey, Bhlha9, Blk, Bmp2, Bmpr1b, C2cd3, Cacna1c, Cacna1d, Cacna1f, Cacna1s, Ccnq, Cd96, Cdk7, Chrng, Chsy1, Chuk, Cilk1, Ckap2l,
Cplane1, Crebbp, Cyp26b1, Ddx59, Dhodh, Dhrs3, Dmrt2, Ednra, Eftud2, Ep300, Erf, Evc, Evc2, Fgf10, Fgf16, Fgf9, Fgfr1, Fgfr2, Fgfr3, Fgr, Flna, Flnb, Foxi3, Fras1, Frem1,
Frem2, Frk, Fyn, Gdf3, Gdf5, Gdf6, Gja1, Gli3, Gnas, Grip1, Hck, Hdac6, Hes7, Hfm, Hoxa11, Hoxd13, Ift122, Ift140, Ift43, Ift57, Ihh, Il11ra1, Il11ra2, Il11ra3, Intu,
Irf6, Lck, Lfng, Lmbr1, Lrp4, Lyn, Masp1, Megf8, Meox1, Mesp2, Msx2, Myh1, Myh13, Myh15, Myh2, Myh3, Myh4, Myh6, Myh7, Myh7b, Myh8, Myo18b, Nbas, Nde1, Ndel1,
Nectin1, Nedd4l, Neil1, Nek1, Nell1, Nog, Nolc1, Ofd1, Ormdl1, Ormdl2, Ormdl3, P4hb, Pde3a, Pde4d, Pigb, Polr1a, Polr1b, Polr1c, Polr1d, Por, Porcn, Ppp3ca, Prkar1a, Pthlh, Ptk6,
Rab23, Rab34, Recql4, Ripk4, Ripply2, Ror2, Rps23, Rps28, Runx2, Scnm1, Sec24d, Sf3b2, Sf3b4, Shh, Ski, Slc26a2, Smad2, Smad3, Smad6, Smo, Sost, Specc1l, Src, Tbc1d32, Tbx4,
Tbx6, Tcf12, Tcof1, Tctn3, Tgfb2, Tgfb3, Tgfbr1, Tgfbr2, Tmem107, Tmem231, Tpm2, Tsr2, Twist1, Twist2, Wdpcp, Wdr19, Wdr35, Yes1, Zic1, Zic3, Zrsr2, Zrsr2-ps1, Zswim6
